Organism: Homo sapiens
Source: miEAA, miRWalk GO mature

microRNAs (9):
hsa-miR-106b-5p hsa-miR-17-5p hsa-miR-21-5p hsa-miR-26b-5p hsa-miR-29c-3p hsa-miR-324-5p hsa-miR-484 hsa-miR-615-3p hsa-miR-93-5p

microRNA set: GO0072164 mesonephric tubule development
